GO term: G protein-coupled receptor heterodimeric complex
Species: Bos taurus
Database: Gene Ontology annotations
Description: A protein complex that contains two G protein-coupled receptors (GPCRs) of different subtypes. Formation of a GPCR heterodimer may alter the functional property of the GPCR.
Identifier: GO:0038039
Synonyms: G-protein coupled receptor heterodimer; G-protein coupled receptor heterodimeric complex; GPCR heterodimer
Parent terms: is a G protein-coupled receptor dimeric complex
Aspect: cellular component
Evidence codes: IBA biological aspect of ancestor; IEA electronic annotation

Genes annotated directly (3):
- GABBR1 (gamma-aminobutyric acid type B receptor subunit 1): part of, IBA
- GABBR2 (gamma-aminobutyric acid type B receptor subunit 2): part of, IEA
- GPR156 (G protein-coupled receptor 156): part of, IBA
